CLU
Homo sapiens, Harmonizome dataset Pathway Commons Protein-Protein Interactions

clusterin. The protein encoded by this gene is a secreted chaperone that can under some stress conditions also be found in the cell cytosol. It has been suggested to be involved in several basic biological events such as cell death, tumor progression, and neurodegenerative disorders. Alternate splicing results in both coding and non-coding variants.[provided by RefSeq, May 2011] (NCBI Entrez Gene Database, 1191)

Link: http://www.ncbi.nlm.nih.gov/gene/1191
Set type: interacting protein
Association: protein-protein associations from low-throughput or high-throughput protein-protein interaction data
Measurement: association by data aggregation

Genes (479):
A1BG, A2M, ABCA6, ABHD10, ACOT11, ACP2, ACTN1, ADGRE5, ADNP, ADRA1B, AHSG, AIFM1, ALB, ALDH3A2, ALDOA, ALYREF, AMBP, ANXA2, ANXA5, AOAH, APCS, APMAP, APOA1, APOA2, APOA4,
APOC1, APOC2, APOC3, APOD, APOE, APOM, APP, ARMC2, ASAH1, ASPM, ATP1B3, ATP6AP1, ATP7A, ATP7B, AZGP1, BAG6, BAX, BCL2L1, BDH2, BOLA2, BSG, BTD, BTF3, BTF3L4, BTN2A1,
BTRC, C1QA, C1QC, C1R, C1S, C3, C4A, C4BPA, C4BPB, C6, C7, C8B, C9, CACNA2D2, CALM1, CALR, CBY1, CCNC, CCT5, CD109, CD209, CD276, CD36, CD44, CD5L,
CDH12, CDK19, CFB, CFH, CFL1, CHMP4C, CHUK, CKAP2, CLN5, CLPTM1, CMBL, CNMD, COL5A1, COL6A6, COLGALT1, COMMD1, CP, CPS1, CRTAP, CTR9, CTSD, CUL1, CYP2E1, DIAPH1, DISC1,
DMAC2L, DNA2, DNASE2, DNTT, DPP7, DSG1, DUOX1, ECE1, EEF1B2, EIF2S2, EIF4A1, EIF4A3, EIF5B, ELAVL1, ELN, EMC1, ENO1, EPYC, ERC1, ERO1A, ERP29, ERVK-10, EYS, F2, FAM169A,
FASN, FBN1, FBXO6, FGA, FGB, FGFR1, FGG, FKBP10, FKBP9, FN1, FOLR1, FOS, GAA, GADD45GIP1, GANAB, GBA1, GC, GCC2, GDF10, GFER, GLB1, GLMP, GNS, GRB2, GTPBP3,
GUSB, H1-0, H2AX, H4C6, HBA2, HEXA, HIBCH, HIKESHI, HMGA1, HNRNPA1, HNRNPA2B1, HNRNPAB, HNRNPC, HNRNPD, HNRNPDL, HNRNPH3, HNRNPR, HP, HPR, HRG, HSD17B10, HSP90AA1, HSP90B1, HSPA13, HSPA1B,
HSPA1L, HSPA5, HSPA9, HSPD1, HYOU1, ICAM4, IFT38, IGF2R, IGFALS, IGHA1, IGHG1, IGHG2, IGKC, IGLC1, IGLC2, IGLL1, IGLL5, IL24, ILF2, ITGA3, ITGA5, ITGAV, ITGB1, ITIH1, ITIH2,
ITIH4, JUNB, KATNA1, KEAP1, KIAA0753, KIFBP, KIRREL1, KLC1, KLF11, KLK3, KNG1, KNSTRN, KRT1, KRT10, KRT14, KRT16, KRT5, KRT6A, KRT7, KRT9, L1CAM, LAMA5, LAMC1, LAMP1, LAMP2,
LBP, LDHB, LEP, LEPR, LGALS3BP, LIG4, LMNA, LNPEP, LRP2, LRP8, LTBP4, LUM, LYZ, M6PR, MACF1, MAN2B1, MAPK9, MARCKS, MATR3, MDC1, MDM2, MDP1, MED1, MED10, MED11,
MED12, MED13, MED13L, MED14, MED15, MED16, MED17, MED18, MED20, MED21, MED22, MED23, MED24, MED27, MED28, MED29, MED30, MED31, MED4, MED6, MED7, MED8, MED9, MIEN1, MISP,
MMP25, MOCOS, MRPL22, MRPL23, MSI2, MSN, MTIF3, MTRES1, MTREX, MYO18A, NACA, NAXE, NCEH1, NCSTN, NDUFB4, NDUFB8, NFKB1, NFKBIA, NLRP1, NOMO1, NONO, NPC1, NR3C1, NR4A1, NRDC,
NT5C, NUCB2, NUP210, NUP214, OPTN, OR8D2, ORM2, OXR1, P3H1, P4HA1, P4HA2, P4HB, P4HTM, PABPC1, PAPPA, PARD3, PARP1, PARP4, PAXIP1, PAXX, PCBP2, PCYOX1, PDCD6, PDE4B, PDIA3,
PDIA4, PDIA6, PDPK1, PDS5A, PDS5B, PEF1, PGK1, PIGR, PIGS, PIGT, PIP, PKM, PLA2G15, PLG, PLOD1, PLOD2, PLOD3, PLXNB2, PNMA1, PNMA2, PODXL2, POFUT1, POFUT4, POLR1C, PON1,
PON3, PPARG, PPIA, PPP1R12A, PPT1, PRDX3, PRDX4, PRDX6, PRKCSH, PRMT1, PRNP, PROS1, PRSS3, PSAP, PSMB3, PSMB4, PTGES2, PTPN5, QDPR, QTRT2, RAB11B, RABGGTB, RAD21, RBBP8, RFX7,
RMDN1, ROBO3, RPL23, RPLP2, RPN2, RPS10, RPS15, RRP1B, RTKN2, S100A4, SAA2, SAA4, SACK1C, SAFB2, SCAF1, SCARB1, SCARB2, SEL1L, SERPINA1, SERPIND1, SERTAD3, SETD3, SETDB2, SETX, SGSH,
SHBG, SIAE, SLC25A6, SLC3A2, SLC48A1, SLC4A1, SLC6A9, SMC1A, SMC3, SMPDL3A, SNCA, SOD2, SPECC1, SPEF2, SPTLC2, SSBP1, SSR1, STAG2, STOM, STT3A, STT3B, SUGT1, SULT1A2, SUMF1, SUMF2,
SUN2, SYNCRIP, SYVN1, TAGLN2, TBC1D19, TF, TFRC, TGFBR1, TGFBR2, TGM4, TIAM1, TKT, TMOD3, TMX3, TNIK, TNS3, TOR1A, TOR1B, TPBG, TPP1, TRAP1, TREML2, TRIM33, TSC22D4, TSLIG1,
TSPEAR, TTN, TTR, TUBB, TUBB4A, TUBB6, TUFM, TXNDC12, TXNDC15, TXNDC2, TXNDC5, UBC, UBE2L3, UFM1, UNC79, VAT1, VHL, VLDLR, VPS35, VPS37C, VTN, WAPL, XPO1, XRCC6, YWHAB,
YWHAE, YWHAZ, ZNF24, ZWINT
